TGIF1 (TGFB induced factor homeobox 1)
Homo sapiens, DoRothEA, low-confidence levels D and E

Confidence scale: A (highest, curated) to E (lowest, predicted from motifs or co-expression)

Confidence E, negative mode of regulation (2):
SERPINE1, SOX3

Confidence E, positive mode of regulation (1038):
APBA3, MGLL, CYP4F3, RHOC, FAM227A, PHLDA1, BACH1, PHF10, ERCC4, ING1, ADAP1, RABGAP1L, CCR7, IRF4, TP53TG3B, HMBOX1, AOC2, FOLH1, PKMYT1, CRACR2A, MAPKAPK2, FAM110A, CCDC159, TOMM34, RANBP3,
DEFB134, ZFP36L2, PRSS27, AHCY, POU2F2, DBF4, SMARCA4, SAMSN1, CAMTA2, GLIS2, ATG13, CDH12, SAA1, RBM7, ERN1, TNFRSF1A, TEFM, AK3, SIRT3, CALM3, SPRYD7, USP9Y, CEBPB, ANAPC5, CIROZ,
DCUN1D3, SNAPC1, COL11A2, ZNF394, SYAP1, RUNX1, KRTAP17-1, SYCP2L, CPVL, LDLRAD4, CXCL3, H2AC4, PLCG2, TMC2, EXD3, PRTN3, DMBT1, PTGS2, TRPC3, MYB, ADPGK, LITAF, DCLRE1C, ANXA1, SEZ6L,
USP6NL, SPTSSA, ERBB2, GPR119, NNMT, ETV1, BLCAP, ENG, RAVER1, GFRA4, TRIM40, MAB21L3, TMEM165, TEPSIN, NHLH2, DCAF16, MCL1, EXD1, RRP1, PIK3R6, ZNF124, RAB3IP, NXN, BCL2A1, AP1M1,
IER3, FNDC4, PYGM, NXT1, NFKBIZ, TPP1, LPCAT1, BAMBI, ARHGEF18, SCAF4, OR10H5, WDR1, UGDH, CLIC1, HUS1B, RNF4, CCDC68, GLIS3, ASTN2, PSEN1, PLPP1, HDAC6, CHL1, PTPRE, NPC1,
CHTF8, KIAA1549, C11orf21, TRIB1, DBNL, B4GALNT3, CHRM4, ZC3H3, KDM5A, DTNBP1, NOL12, CYP4F8, CEP295, TAGLN2, BAIAP3, CDYL, RIN2, RPL36A, NUMBL, CSMD1, ABCC1, CXCL1, PTX3, R3HCC1L, FOXJ2,
NEURL4, B4GALT1, SERTAD1, RGPD4, LY6G5C, SMAD3, TP53TG3, SPSB1, CALML5, RNF114, ARRDC3, SLC27A4, UBALD2, TMEM40, CHI3L1, PTPN6, MT2A, CFAP61, CAGE1, THOP1, LRRN4, GRM7, ARHGEF16, DNAJB5, COX6A2,
ANKRD44, LRRC30, SLC2A5, UBE2B, GCH1, PLAUR, CARHSP1, CTSB, AQP9, CDCA3, IL1R1, GSG1, MAFK, APLN, TRIOBP, ATXN1, PITPNM3, CIMIP6, PROKR2, CLCF1, MARCHF3, TXNDC5, BCL2L13, PIRT, WDR74,
FERRY3, PDCD7, ADCY9, CYBC1, KANK3, SYTL4, SLC38A3, EMID1, CEP131, MFN2, BACH2, OR4E2, AREG, CHIC2, RFX3, AMPD3, FLYWCH1, DPH5, SECTM1, FHAD1, IL2RA, CLPTM1L, FREM1, TAF1D, TMBIM1,
PABIR3, NIN, ATG4D, CYP27B1, NUFIP2, LIMK2, ZNF143, NABP1, DGKD, PTPRS, VGLL4, CPS1, NOXO1, YPEL5, SRSF3, MRPL38, PLSCR1, PGLYRP2, DHRS3, LMNB2, EVC2, CBFA2T3, LVRN, SLC25A34, ZC3H14,
MCOLN1, DHX15, NFKBIE, PPP1R15B, WNT5B, FGD6, PPP1R3A, HMGN3, SMARCA2, HMGB4, CDK2, ATP1A1, CHLSN, SOD2, SH3BP5, MYC, OSER1, YWHAZ, ADGRE2, RELB, RABGGTB, CCDC3, SPSB2, IL6, SERPINB8,
OSMR, GAK, SPAG6, CER1, SEMA6B, QTRT1, NREP, SRSF12, LONRF3, ZNF20, PDE4D, FBXL7, LYL1, CYB5B, MYBPHL, MXRA8, PCYOX1, JCHAIN, RDH10, TMCO6, TICAM1, TUT7, ABCA1, PCSK2, TLR2,
PDE6B, C19orf67, TDRP, PTGER1, PNRC1, PDZK1IP1, PTTG1IP, SMG6, KIF1B, INHBB, CORO7, RIOK1, DYNLT1, ANKRD28, ADTRP, PRR25, MYO5B, OR5P3, GNL3, PYGL, CTTN, MPRIP, SPATA2L, BATF, RACK1,
APBB1, SORCS2, ERO1A, MLPH, HES4, LAMA1, CASKIN1, PNOC, UTY, PXMP4, SGSM2, DDX27, BTG3, EVA1C, PLEKHO1, ZFP36L1, ACVR1B, GLYR1, ERI2, CRNKL1, COQ3, CCDC92, DPAGT1, TLE6, GPR4,
NFE2L2, RRBP1, RNF149, NXF1, NFIL3, EFNB3, NPIPA1, SLC9A8, IPMK, DNMT1, R3HDM4, USP36, VDR, PEX5, REXO2, STAT3, TTC39B, KCNAB2, ZNF581, IFFO1, ZNF232, NDUFA11, E2F3, LGALS8, RIPK2,
ABHD4, CDC42SE1, NLGN4Y, SDC4, PIM1, MSGN1, HIF1A, TMEM14B, LINGO3, FAM106A, CFB, CFAP65, TMEM9B, PHC2, YPEL2, KCNAB3, ZNF214, TRAF4, TBC1D15, PPP1R15A, TANK, ZSWIM4, TLE3, CIMIP2C, TRPV6,
TEKT3, WDR45B, BTBD9, CTSL, RNF220, USP47, AFAP1L1, ANGPTL6, TNFAIP1, BAZ1A, NOS2, ARID5A, FAM110C, SH3PXD2B, ILK, CXCL8, FAM174C, NUDT7, IGF2BP2, GATAD2A, FOSL1, DAB2IP, ARL5B, CAV3, KBTBD2,
CDHR5, PITRM1, PAQR4, LRRC31, CLRN2, ITFG2, SHANK2, ERCC2, C14orf180, PIM3, SLC52A3, PFKFB4, CD44, PDE4A, SLC4A5, B3GNT5, B4GALT3, ACAP3, DAPK3, KAZN, SLC25A28, EIF4A3, ARMC9, ABR, LGALS9C,
ADRA1B, SH3TC1, FGD5, UPP1, GLRA2, CHMP1B, PRADC1, UGCG, C10orf62, COCH, DUSP22, MICALL2, ADD1, ACAD9, RESP18, SLC5A5, LRRK2, TEDC2, EIF4A1, TMEM185A, NAMPT, ZNF699, PAFAH2, AGTRAP, KRTAP5-5,
RSL1D1, CASP4, FASTKD3, RELT, CACNA2D4, PADI1, PGM2L1, MAFF, IARS1, HIC1, VSTM1, GPAT3, ARID3A, COQ8A, SLC7A5, GHRL, PAFAH1B1, SLC44A2, C3orf18, SYT8, BTG1, PSMD8, PDLIM4, TEX44, IFNGR1,
CCL20, ABCA10, PABPC4, KDM5B, NOD2, OR52E2, USP5, DDX39A, IL5RA, DEFB103B, PABPC1, GNAL, WSCD1, MAP3K5, MCUR1, NCOR1, CIP2A, MARCHF4, CSNK1D, JOSD1, GPER1, PKIA, SBNO2, GPR19, RPL17,
XAF1, VMP1, WNK2, ARHGAP45, SAT1, NLGN4X, CTNNBIP1, SLC25A37, RTN4IP1, SLC3A2, LFNG, C3orf52, ANKLE2, RAB20, ARHGEF10, SLC12A4, TMEM176B, NARF, MT1M, AGR2, SAP30, DRAM1, IL11, CDH19, OXCT1,
GNA15, CDRT4, LILRB1, ZNF485, RAI2, MACROD2, TNN, UNKL, DHRS7C, CPSF3, TRIM11, CEMIP2, TNFRSF10A, ADGRL2, ZG16, ADAMTSL5, ALPK1, SNRPB2, PLIN3, SLC50A1, ATP1A4, SCUBE2, RETN, FOSL2, PNP,
TNIP2, PLK3, EFHD2, ETS2, FNDC8, CCNF, TNFRSF10D, SPRED3, ZNF217, IL4R, CALM1, BIN3, CSF3, DYRK4, CLDN34, DIRAS1, TMEM230, MUC1, NCOA7, TMEM204, CALHM2, NDEL1, P2RX4, PKN1, SKA2,
NFKB2, AMD1, PRKCZ, TSPYL5, LILRA4, NAT1, SEC16A, RUNDC3B, SRGN, FBL, MMEL1, CTNS, FAM107B, PIGA, C5AR1, AP3D1, NUMB, TIPARP, PDZD8, ASXL1, PMPCA, BRICD5, RGL1, CYP2C8, CHST15,
PSMD2, PLEKHO2, PKIG, PMP22, TPSG1, C11orf58, INTS11, NBAS, ATP6V0E2, PXDC1, RPL22L1, LAMC2, B4GALT7, ROR1, ARHGAP6, PDPN, KHSRP, UBR5, AICDA, IL36R, ANKRD35, TEAD3, AKAP1, RBP5, CDIP1,
RAP1B, CBLB, UBE2D3, DDX11, RPL32, KDM6B, ALG2, XRRA1, IER5, TRABD, SCGB1A1, PTPRF, BANP, TUSC3, YWHAE, LPIN1, TSPAN4, MYH8, WTAP, PPP1R18, CRACR2B, EPOP, MAK16, TLE2, IFITM1,
GRK4, MKNK2, TRIM34, HNRNPF, UBL5, CALCB, ARSL, IL3RA, NIBAN3, SAG, FGFRL1, DLC1, PCBP2, POU2F3, RGS12, GATA4, TMPRSS3, TIMM22, FBXL14, KCNK4, FAM13A, MLKL, ZC3H12A, GABRD, OR1A2,
ESPN, PRDX2, TRIM7, IFRD1, ACSL6, PTPN1, C9orf72, PPFIA1, PDPK1, MYH10, MARCHF6, BNC2, ZSCAN18, LIF, PRKACA, CREM, ATP2A3, RAB9B, DRICH1, DEFB136, ATP2B2, HSBP1L1, DNM2, AKAP8, NUCB2,
BTBD3, EOLA1, ABCA4, GLT8D2, ITGAE, TXLNG, SDS, ISG15, PAWR, MTHFD2, ZNF441, SOX4, RAD51D, TAS2R19, GPHRA, TFPI, KCNS2, TMEM132D, GFOD1, PFKFB3, ZP3, SYCE3, PGS1, DEFB105A, AKIP1,
BASP1, TREM1, DPH1, DIAPH1, ERMN, RND3, ITPKC, TRIM55, NPPA, TIMM29, SIRT6, SINHCAF, EPS8L2, NECAP1, PRNP, EFNA1, OLFML1, SMPD1, ITPRIP, WBP1L, SLC19A1, RNF24, CERS2, NDUFA9, UAP1,
SLC20A1, SLC30A7, IL6R, CXorf58, CLLU1-AS1, CCNL1, DENND2B, CIRBP, TCF4, BCL2L14, ANKS3, CFAP74, AKT1, ZNF557, TAFA3, AP1S1, MCC, NETO2, TULP3, GIMAP4, KCNN3, PLCL2, AVP, CCNH, WRAP53,
EDRF1, EIF2AK3, UTP18, SIAH2, PLA2G2A, RGS11, OXT, SLC39A1, XPC, WIPI2, CTDSP2, SKP2, TCEANC, CYBA, TRAF3IP2, CMTM7, SLC25A35, ADSS2, LYRM9, KCNJ11, PRR11, S100G, ZDHHC9, SLC12A7, CLCNKA,
SPIDR, RAB26, GFPT2, CACNA1C, KCNK1, TP53TG3D, MICAL2, LDB3, STS, TEAD1, SLC49A3, ARAP2, ARHGEF10L, RBM11, SDCBP, GDF3, NFATC4, PASK, STOM, RAB27A, SH2D3A, ABCA3, NADK, MCAM, PPME1,
EIF1, KRABD2, MAP3K8, NRBF2, ATP6V1B2, CDC7, TRIM66, MSRA, GTPBP2, MARCHF8, ATP13A3, GNL2, YBX3, IFT140, CEBPD, PLEKHG5, RNF19B, GADD45A, ELL, IL15RA, SASH1, NLRP13, RABL6, ZNF598, NFKBIA,
LMF1, BCL3, SERPINA3, WSCD2, UNC45A, CASTOR1, AKIRIN2, TNFRSF10B, TPBG, NCBP3, CAVIN1, GTPBP3, CH25H, SEH1L, CORO7-PAM16, TRPM5, ZNF57, HMGA1, GABARAPL1, FN1, FLT3LG, RELA, ATAD2B, PROSER2, NRN1,
NLRX1, SOX6, RAD52, SPRED2, PALM, KLHL21, HSD11B1L, SOAT1, OSBPL5, SDK1, STK24, FUT5, MECP2, SS18L2, FBLIM1, ZC3H7A, ZNF18, NDST1, FAR1, NDE1, SNRNP70, ADAM29, GRIN3B, MORN1, SASH3,
TJP2, SLC51B, MEDAG, TVP23A, RFTN1, CCDC71L, ART3, RBM15, ITPR1, SERPINB9, ARL6IP5, KLF6, LPAR5, FAAP100, GCNT2, HSH2D, SIL1, EVI5L, LSP1, IL1RAP, PTBP3, CCKBR, IQSEC1, NKRF, HMOX1,
POLR3D, GPRC5A, TUBA4A, WBP2, PTPN2, TMEM14C, GP5, CDKN1A, CPAMD8, SRXN1, CARD10, CIB3, ELFN1, TBC1D22B, DNAAF9, LCORL, GRHL1, BMAL1, RCC1, PML, CHSY1, AEN, RCL1, KY, CPEB2,
SCML1, SLC8B1, TMEM200C, CYRIA, PIK3IP1, ZNF263, TGFBR3L, PUM3, CHD1, ACTL9, LRRC34, ABHD17A, UBASH3B, ATP8B4, SLC25A22, IGFALS, MAGEB17, SAMD11, CRISPLD2, BPGM, KBTBD11, GADD45B, GPR153, NAIP, RMP64,
GSTA4, PCCB, IFI16, AP5S1, ZNF865, SPHK1, SERPINB6, MTMR14, C2CD4A, NRSN2, FRMD8, EDN1, VAPA, MTOR, ATP1B3, PKIB, COLGALT1, RGS2, ZSWIM6, PTMA, SYN2, RBBP8, MSR1, WWTR1, SLC28A1,
SCRT2, SUSD6, THBS1, MXD1, SGCD, ANO9, ADORA2A, FKBP4, ZNF490, CD55, DNAH2, MCF2L2, ZNF804A
